Organism: Homo sapiens
Source: MSigDB 2026.2.Hs, GO biological process

Members (19):
SCAF4, SSU72L2, PCF11, MAZ, SSU72L4, WNK1, SSU72, PPP1CA, PPP1R10, SCAF8, SSU72L1, SSU72L3, POLR2A, XRN2, PRR3, TTF2, SSU72L5, SETX, SSU72L6

Gene list: GOBP_TERMINATION_OF_RNA_POLYMERASE_II_TRANSCRIPTION
termination of RNA polymerase II transcription
Exact source: GO:0006369
